Organism: Mus musculus (genes given as human orthologs)
Source: Harmonizome dataset MPO Gene-Phenotype Associations
Set type: phenotype
Association: gene-phenotype associations from phenotyping studies of knockout mice
Measurement: association by various assays depending on phenotype

Genes (30):
NDP, FGFR3, ATP2B2, GABRB3, GABRA5, IDUA, GJB6, SLC12A6, CACNA1D, IGF1, THRB, POU3F4, SYNJ2, COL4A4, PSAP, SLC26A4, NGFR, SLC17A8, CDKN2D, SCARB2, SLC19A2, COL4A3, LARGE1, MPV17, EMX2,
COL11A2, GABRB2, GATA3, KCNMA1, KCNQ4

Gene list: sensorineural hearing impairment
a form of hearing impairment due to a lesion of the auditory division of cranial nerve VIII or the inner ear (Mammalian Phenotype Ontology, MP_0006329)
Link: http://www.informatics.jax.org/searches/Phat.cgi?id=MP:0006329
